Tetralogy of Fallot
Homo sapiens, DisGeNET, all sources

UMLS: C0039685
Class: Congenital Abnormality

Score 0.3 or more (17):
ZFPM2, NKX2-5, JAG1, GATA4, TBX1, GATA6, GDF1, GJA5, CITED2, FLT4, GATA5, FOXC2, FOXH1, NKX2-6, HAND2, FGF8, FOXC1

Score 0.1 to 0.3 (140):
- HEY2 (hes related family bHLH transcription factor with YRPW motif 2)
- MKS1 (MKS transition zone complex subunit 1)
- DNAH5 (dynein axonemal heavy chain 5)
- DOCK1 (dedicator of cytokinesis 1)
- PHC1 (polyhomeotic homolog 1)
- NTF3 (neurotrophin 3)
- INVS (inversin)
- BMP10 (bone morphogenetic protein 10)
- HIRA (histone cell cycle regulator)
- NRP1 (neuropilin 1)
- NOTCH1 (notch receptor 1)
- UFD1 (ubiquitin recognition factor in ER associated degradation 1)
- COMT (catechol-O-methyltransferase)
- FN1 (fibronectin 1)
- PTPN11 (protein tyrosine phosphatase non-receptor type 11)
- MKKS (MKKS centrosomal shuttling protein)
- TAB2 (TGF-beta activated kinase 1 (MAP3K7) binding protein 2)
- ALX3 (ALX homeobox 3)
- ARVCF (ARVCF delta catenin family member)
- RERE (arginine-glutamic acid dipeptide repeats)
- BRCA1 (BRCA1 DNA repair associated)
- BRAF (B-Raf proto-oncogene, serine/threonine kinase)
- BRCA2 (BRCA2 DNA repair associated)
- MYRF (myelin regulatory factor)
- CHD4 (chromodomain helicase DNA binding protein 4)
- CHRM3 (cholinergic receptor muscarinic 3)
- COL2A1 (collagen type II alpha 1 chain)
- ELN (elastin)
- EPHB4 (EPH receptor B4)
- ERCC4 (ERCC excision repair 4, endonuclease catalytic subunit)
- FANCA (FA complementation group A)
- FANCC (FA complementation group C)
- FANCD2 (FA complementation group D2)
- FANCE (FA complementation group E)
- FANCB (FA complementation group B)
- FANCF (FA complementation group F)
- FANCG (FA complementation group G)
- FGFR1 (fibroblast growth factor receptor 1)
- GPC5 (glypican 5)
- FOXF1 (forkhead box F1)
- GABRD (gamma-aminobutyric acid type A receptor subunit delta)
- GAS1 (growth arrest specific 1)
- GLI2 (GLI family zinc finger 2)
- GP1BB (glycoprotein Ib platelet subunit beta)
- GTF2I (general transcription factor IIi)
- RBPJ (recombination signal binding protein for immunoglobulin kappa J region)
- LIMK1 (LIM domain kinase 1)
- MT-CO1 (mitochondrially encoded cytochrome c oxidase I)
- MT-CO2 (mitochondrially encoded cytochrome c oxidase II)
- MT-CO3 (mitochondrially encoded cytochrome c oxidase III)
- NID1 (nidogen 1)
- NODAL (nodal growth differentiation factor)
- NOTCH2 (notch receptor 2)
- ROR2 (ROR family WNT receptor 2)
- PAH (phenylalanine hydroxylase)
- PTCH1 (patched 1)
- RAD51 (RAD51 recombinase)
- RAD51C (RAD51 paralog C)
- RET (ret proto-oncogene)
- RFC2 (replication factor C subunit 2)
- RPL5 (ribosomal protein L5)
- RREB1 (ras responsive element binding protein 1)
- SALL1 (spalt like transcription factor 1)
- ATXN2 (ataxin 2)
- SHH (sonic hedgehog signaling molecule)
- SIX3 (SIX homeobox 3)
- SKI (SKI proto-oncogene)
- SKIC2 (SKI2 subunit of superkiller complex)
- CRIPTO (cripto, EGF-CFC family member)
- NR2F2 (nuclear receptor subfamily 2 group F member 2)
- TGIF1 (TGFB induced factor homeobox 1)
- TPM1 (tropomyosin 1)
- UBE2A (ubiquitin conjugating enzyme E2 A)
- SLC35A2 (solute carrier family 35 member A2)
- CLIP2 (CAP-Gly domain containing linker protein 2)
- WT1 (WT1 transcription factor)
- XRCC2 (X-ray repair cross complementing 2)
- ZIC2 (Zic family zinc finger 2)
- CXCR4 (C-X-C motif chemokine receptor 4)
- ALX1 (ALX homeobox 1)
- RBM10 (RNA binding motif protein 10)
- KCNAB2 (potassium voltage-gated channel subfamily A regulatory beta subunit 2)
- BAZ1B (bromodomain adjacent to zinc finger domain 1B)
- PIGL (phosphatidylinositol glycan anchor biosynthesis class L)
- GTF2IRD1 (GTF2I repeat domain containing 1)
- SEC24C (SEC24 homolog C, COPII component)
- SKIC3 (SKI3 subunit of superkiller complex)
- SEMA3E (semaphorin 3E)
- TMEM94 (transmembrane protein 94)
- FIG4 (FIG4 phosphoinositide 5-phosphatase)
- WASHC5 (WASH complex subunit 5)
- RBM8A (RNA binding motif protein 8A)
- SH2B3 (SH2B adaptor protein 3)
- PQBP1 (polyglutamine binding protein 1)
- SF3B4 (splicing factor 3b subunit 4)
- MAD2L2 (mitotic arrest deficient 2 like 2)
- CERS1 (ceramide synthase 1)
- RPH3A (rabphilin 3A)
- SPECC1L (sperm antigen with calponin homology and coiled-coil domains 1 like)
- PIGN (phosphatidylinositol glycan anchor biosynthesis class N)
- NIPBL (NIPBL cohesin loading factor)
- HIBCH (3-hydroxyisobutyryl-CoA hydrolase)
- TBL2 (transducin beta like 2)
- INTU (inturned planar cell polarity protein)
- DLL1 (delta like canonical Notch ligand 1)
- CCDC22 (CCC complex scaffolding subunit CCDC22)
- UBE2T (ubiquitin conjugating enzyme E2 T)
- CDON (cell adhesion associated, oncogene regulated)
- DACT1 (dishevelled binding antagonist of beta catenin 1)
- SUFU (SUFU negative regulator of hedgehog signaling)
- RAB23 (RAB23, member RAS oncogene family)
- DLL4 (delta like canonical Notch ligand 4)
- FANCL (FA complementation group L)
- RFWD3 (ring finger and WD repeat domain 3)
- FANCI (FA complementation group I)
- CHD7 (chromodomain helicase DNA binding protein 7)
- VAC14 (VAC14 component of PIKFYVE complex)
- HDAC8 (histone deacetylase 8)
- SALL4 (spalt like transcription factor 4)
- ARID1B (AT-rich interaction domain 1B)
- ARHGAP31 (Rho GTPase activating protein 31)
- DOCK6 (dedicator of cytokinesis 6)
- FANCM (FA complementation group M)
- PRDM16 (PR/SET domain 16)
- STRA6 (signaling receptor and transporter of retinol STRA6)
- NXN (nucleoredoxin)
- CRELD1 (CRELD disulfide isomerase 1)
- PALB2 (partner and localizer of BRCA2)
- EHMT1 (euchromatic histone lysine methyltransferase 1)
- NAA25 (N-alpha-acetyltransferase 25, NatB auxiliary subunit)
- DDX59 (DEAD-box helicase 59)
- BRIP1 (BRCA1 interacting DNA helicase 1)
- SLX4 (SLX4 structure-specific endonuclease subunit)
- DISP1 (dispatched RND transporter family member 1)
- JMJD1C (jumonji domain containing 1C)
- HECTD4 (HECT domain E3 ubiquitin protein ligase 4)
- EOGT (EGF domain specific O-linked N-acetylglucosamine transferase)
- RNU4ATAC (RNA, U4atac small nuclear)
- ZFPM2-AS1 (ZFPM2 antisense RNA 1)
- LINC02676 (long independently transcribed non-coding RNA 2676)

Score below 0.1, mostly text-mined (117):
- VEGFA (vascular endothelial growth factor A)
- TBX20 (T-box transcription factor 20)
- HAND1 (heart and neural crest derivatives expressed 1)
- CHDH (choline dehydrogenase)
- GJA1 (gap junction protein alpha 1)
- KDR (kinase insert domain receptor)
- TGFB1 (transforming growth factor beta 1)
- APOE (apolipoprotein E)
- HIF1A (hypoxia inducible factor 1 subunit alpha)
- MMP9 (matrix metallopeptidase 9)
- MTHFR (methylenetetrahydrofolate reductase)
- NPPB (natriuretic peptide B)
- PITX2 (paired like homeodomain 2)
- PVR (PVR cell adhesion molecule)
- REN (renin)
- SULT1E1 (sulfotransferase family 1E member 1)
- VANGL2 (VANGL planar cell polarity protein 2)
- MIR421 (microRNA 421)
- MIR1233-1 (microRNA 1233-1)
- ACTC1 (actin alpha cardiac muscle 1)
- ADRA1A (adrenoceptor alpha 1A)
- ADRA2B (adrenoceptor alpha 2B)
- AGT (angiotensinogen)
- ALDH2 (aldehyde dehydrogenase 2 family member)
- BRS3 (bombesin receptor subtype 3)
- CAD (carbamoyl-phosphate synthetase 2, aspartate transcarbamylase, and dihydroorotase)
- CD48 (CD48 molecule)
- CRKL (CRK like proto-oncogene, adaptor protein)
- CRP (C-reactive protein)
- CYBA (cytochrome b-245 alpha chain)
- ACE (angiotensin I converting enzyme)
- DMD (dystrophin)
- DNAH8 (dynein axonemal heavy chain 8)
- DNMT1 (DNA methyltransferase 1)
- DNMT3B (DNA methyltransferase 3 beta)
- DNTT (DNA nucleotidylexotransferase)
- DVL2 (dishevelled segment polarity protein 2)
- EDNRA (endothelin receptor type A)
- EGF (epidermal growth factor)
- F2 (coagulation factor II, thrombin)
- F5 (coagulation factor V)
- FBN1 (fibrillin 1)
- FBN2 (fibrillin 2)
- GPR42 (G protein-coupled receptor 42)
- HAS2 (hyaluronan synthase 2)
- HOXA1 (homeobox A1)
- HTC2 (hypertrichosis 2 (generalized, congenital))
- JARID2 (jumonji and AT-rich interaction domain containing 2)
- LPA (lipoprotein(a))
- LRPAP1 (LDL receptor related protein associated protein 1)
- LSAMP (limbic system associated membrane protein)
- MAP4 (microtubule associated protein 4)
- MBNL1 (muscleblind like splicing regulator 1)
- MEIS2 (Meis homeobox 2)
- MMP2 (matrix metallopeptidase 2)
- MMP3 (matrix metallopeptidase 3)
- MYL4 (myosin light chain 4)
- NTRK3 (neurotrophic receptor tyrosine kinase 3)
- OPRD1 (opioid receptor delta 1)
- PBX1 (PBX homeobox 1)
- PBX3 (PBX homeobox 3)
- PDGFA (platelet derived growth factor subunit A)
- PECAM1 (platelet and endothelial cell adhesion molecule 1)
- PFKL (phosphofructokinase, liver type)
- PLN (phospholamban)
- PTH (parathyroid hormone)
- RASA1 (RAS p21 protein activator 1)
- ROBO1 (roundabout guidance receptor 1)
- ROCK1 (Rho associated coiled-coil containing protein kinase 1)
- RXRA (retinoid X receptor alpha)
- RYR2 (ryanodine receptor 2)
- ACSM3 (acyl-CoA synthetase medium chain family member 3)
- SLN (sarcolipin)
- SNAI2 (snail family transcriptional repressor 2)
- SMN1 (survival of motor neuron 1, telomeric)
- SMN2 (survival of motor neuron 2, centromeric)
- SSTR4 (somatostatin receptor 4)
- TADA2A (transcriptional adaptor 2A)
- TBX5 (T-box transcription factor 5)
- TCF21 (transcription factor 21)
- TFAP2B (transcription factor AP-2 beta)
- TFAP2C (transcription factor AP-2 gamma)
- TTN (titin)
- VIM (vimentin)
- BEST1 (bestrophin 1)
- AVSD1 (atrioventricular septal defect 1)
- WNT11 (Wnt family member 11)
- IQGAP1 (IQ motif containing GTPase activating protein 1)
- ALDH1A2 (aldehyde dehydrogenase 1 family member A2)
- MBD2 (methyl-CpG binding domain protein 2)
- LPAR2 (lysophosphatidic acid receptor 2)
- CHD1L (chromodomain helicase DNA binding protein 1 like)
- RGS6 (regulator of G protein signaling 6)
- REC8 (REC8 meiotic cohesin complex component)
- SCO2 (synthesis of cytochrome C oxidase 2)
- MBNL2 (muscleblind like splicing regulator 2)
- CXCR6 (C-X-C motif chemokine receptor 6)
- PPARGC1A (PPARG coactivator 1 alpha)
- WWP2 (WW domain containing E3 ubiquitin protein ligase 2)
- POPDC1 (popeye domain cAMP effector 1)
- MMRN1 (multimerin 1)
- DICER1 (dicer 1, ribonuclease III)
- SUN2 (Sad1 and UNC84 domain containing 2)
- AATF (apoptosis antagonizing transcription factor)
- LAMP3 (lysosome associated membrane protein 3)
- CHMP5 (charged multivesicular body protein 5)
- DGCR8 (DGCR8 microprocessor complex subunit)
- FEZF2 (FEZ family zinc finger 2)
- SLC50A1 (solute carrier family 50 member 1)
- ACKR3 (atypical chemokine receptor 3)
- MAVS (mitochondrial antiviral signaling protein)
- TSPYL2 (TSPY like 2)
- FSD1 (fibronectin type III and SPRY domain containing 1)
- CORO7 (coronin 7)
- FSD1L (fibronectin type III and SPRY domain containing 1 like)
- MIR424 (microRNA 424)
- MIR625 (microRNA 625)
